Disease: Goldenhar syndrome
Species: Caenorhabditis elegans
Database: Alliance of Genome Resources disease annotations
Description: A syndrome that is characterized by incomplete development of the ear, nose, soft palate, lip, and mandible. It is associated with anomalous development of the first branchial arch and second branchial arch.
Identifier: DOID:2907
Synonyms: CFM1; Craniofacial Microsomia; craniofacial microsomia 1; craniofacial microsomias; Facioauriculovertebral Dysplasia; facioauriculovertebral dysplasias
Parent terms: is a syndrome; is a Mandibulofacial Dysostosis
Evidence codes: IEA electronic annotation; IMP mutant phenotype

Associated genes (5):
- fkh-8 (Forkhead box protein pes-1): implicated via orthology, IEA based on Foxi3 (Mmu)
- ref-2 (Zinc finger transcription factor ref-2): implicated via orthology, IEA based on Zic3 (Mmu)
- sftb-2 (PSP proline-rich domain-containing protein): implicated via orthology, IEA based on SF3B2 (Hsa)
- src-1 (Tyrosine protein-kinase src-1): implicated, IMP PMID:37497183
- src-2 (Tyrosine protein-kinase src-2): implicated, IMP (ok819) PMID:37497183; IMP PMID:37497183; IMP (av233) PMID:37497183
